Organism: Rattus norvegicus
Source: Rat Genome Database disease ontology annotations
Evidence codes: ISO sequence orthology

Genes annotated directly (9):
- Igf2bp1 (insulin-like growth factor 2 mRNA binding protein 1): ISO PMID:26194191
- Ccnd2 (cyclin D2): severity, ISO PMID:11375949
- Chka (choline kinase alpha): ISO PMID:10363580
- Rac1 (Rac family small GTPase 1): ISO PMID:12865273
- Axin2 (axin 2): ISO PMID:11809809
- Ccnd1 (cyclin D1): severity, ISO PMID:11375949
- Cacna1d (calcium voltage-gated channel subunit alpha1 D): ISO PMID:29079724
- Tet2 (tet methylcytosine dioxygenase 2): ISO PMID:29875879
- Rbp4 (retinol binding protein 4): ISO PMID:25712946

Disease: colon adenoma
A colonic benign neoplasm that has material basis in epithelial tissue with glandular origin.
Identifier: DOID:0050912
Parent terms: is a colonic benign neoplasm; is a adenoma
